Organism: Bos taurus
Source: Gene Ontology annotations
Aspect: biological process
Evidence codes: IEA electronic annotation; ISS sequence or structural similarity

Genes annotated directly (3):
- IL7 (interleukin 7): involved in, ISS
- GATA3 (GATA binding protein 3): involved in, ISS
- XBP1 (X-box binding protein 1): involved in, ISS

Genes annotated directly: involved in, IEA (7):
CD27, IL4, PIK3R6, RAG1, RHOH, ZAP70, ZBTB1

Further genes annotated to more specific terms (29):
AMBRA1, ANXA1, BOLA-DRA, BRD2, DUSP10, EP300, FOXO3, FOXP3, GLI3, IHH, IL23A, IL4I1, KAT5, NCKAP1L, NFKBIZ, NKAP, NLRP3, PCK1, RASGRP1, RHOA, SART1, SHH, SOCS1, SOCS5, SOX12,
TGFB1, TNFSF9, VNN1, VSIR

GO term: positive regulation of T cell differentiation
Any process that activates or increases the frequency, rate or extent of T cell differentiation.
Identifier: GO:0045582
Synonyms: positive regulation of T lymphocyte differentiation; positive regulation of T-cell differentiation; positive regulation of T-lymphocyte differentiation; up regulation of T cell differentiation; up-regulation of T cell differentiation; upregulation of T cell differentiation
Parent terms: is a regulation of T cell differentiation; is a positive regulation of lymphocyte differentiation; is a positive regulation of T cell activation
Regulates: positively regulates T cell differentiation
Child terms with annotated genes: positive regulation of T cell differentiation in thymus (4); positive regulation of memory T cell differentiation (3); positive regulation of cytotoxic T cell differentiation (2); positive regulation of gamma-delta T cell differentiation (1); positive regulation of regulatory T cell differentiation (11); positive regulation of alpha-beta T cell differentiation (15); positive regulation of pro-T cell differentiation (1)
